# TEAD1 (TEA domain transcription factor 1) (part 7 of 7)

Organism: Homo sapiens
Source: GTRD 20.06
Method: at least one ChIP-seq meta-cluster of the factor in the promoter, -1000 to +100 bp from the transcription start site

Bound genes, continued:
TSPYL1, LINC01133, CCDC6, RBM14-RBM4, LRRC56, SYMPK, NRN1L, SEMA4C, TMEM205, ENSG00000163602, LINC02532, NECAB3, ESCO1, ALAS1, ENSG00000237352, ENSG00000223398, MBD5, ENSG00000261437, LIN7B, TBCC, ARPC5L, GHRHR, TEAD1, ENSG00000237987, AC245884.8,
BCYRN1, ENSG00000278526, LOC105373496, CARNMT1, AC233992.3, PDZK1, SMARCD2, ZKSCAN2, ENSG00000270754, MIR623, ENSG00000248986, TAF1C, EHD2, C6orf47, SNHG26, KLRG1, DIRAS1, MRE11, MMADHC, ENSG00000253660, MIR4432HG, ENSG00000283299, RNU6-730P, AKNAD1, TMEM138,
GCOM1, HSDL1, ENSG00000164053, AC093879.2, ARHGAP17, FAM133GP, ENSG00000150526, LINC02982, MIR1538, SLC25A13, OSBPL10, MIEN1, ENSG00000253428, MIR3181, ATG2B, FCF1P10, FAM76A, DLGAP5, AC005224.1, JAK3, CAMKK1, MBD4, TRIR, PPP4R2, MYADM,
LINC00620, LY6G6D, PRKCE, TOLLIP, MT-TF, SREK1IP1, RAB11FIP4, PPP6R3, BZW2, ENSG00000270914, KICS2, MUL1, MED22, CAPN3, CATSPERQ, CALU, SEZ6L2, GTPBP1, Z97653.1, TJP1, ENSG00000236567, AC073314.1, TRAV13-2, LOC100507053, ENSG00000272145,
NKAIN4, LRRC71, C5, NDUFA3P2, TGIF2-RAB5IF, CUX1, SVIL-AS1, CCDC71, KLF17P2, PHTF2, CLCNKA, LOC124900637, RND2, SRD5A3, HS1BP3-IT1, MYPOP, AC068580.1, GRK4, BRD8, MIR4470, SLC29A3, MAN2B1, ENSG00000235497, CBX4, C12orf71,
ZNF594-DT, OSBPL5, NXF1, DDX51, MRPL27, DYNLRB1, BIRC2, MARK4, EFCAB10, ENSG00000279109, LINC00665, SNORC, USP46, ENSG00000250620, PIP4P1, MARK2, ITPR1, ARHGEF2-AS1, ZNF267, LINC02868, APOBEC3C, PAX8, RNU7-195P, GATA6, ENSG00000268364,
ATRAID, DGKZ, GOLGA2P11, LOC124905013, TRUB2, MAFK, MCFD2, LINC00316, FNDC5, SH3PXD2A-AS1, ENSG00000256627, CBARP, CCDC171, ENSG00000215878, LOC112267969, AC011472.3, ENSG00000222024, ENSG00000279407, USP7, SF1, AC023669.2, LOC124900217, TMEM65, AKAP19, FAM120C,
HMGN3-AS1, ENSG00000254892, EIF4A1, HCG15, CIBAR1-DT, MCC, RARRES2, TMEM39B, NOS2P3, ADGRB2, DDX19A, SMC5, CRIPT, AC004160.1, AL354892.1, NANP, TRIM52, APCDD1L, PSMA1, UBR2, EXOC6, SLC9B1, WDR5, MICOS13, CNTNAP1,
LOC124902723, PEX11B, ETV5, ENSG00000241636, MLF1, NAPG, AL139099.4, SEC61A2, ZNF709, LOC124901861, MLXIP, ACTRT3, RPL5, SUMO2P12, CDYL-AS1, PDE2A, VMP1, TIMM9, MRPL28, EIF2B4, ENSG00000272269, RAP1GDS1, FGF12-AS3, RNU2-2, ACTC1,
ENSG00000258793, AFDN, ENSG00000277967, ZFAND3, AC105935.1, MBD2, MRPS33, LINC03040, CEP170, HNRNPCP10, TSN, BCL2L14, AC068492.1, CABP1, RFX2, SAXO4, COL18A1, NUTF2P6, AL121970.1, ENSG00000177337, VESTAR, ENSG00000264668, ZNF3, SPNS3, HACL2,
ENSG00000227832, HDAC6, GLYATL3, CA14, PLSCR1, SECTM1, CHD9, SLC25A5-AS1, KCTD21, AL132801.1, IARS1, AL365203.2, RPS4XP14, CNOT12, SLC66A3, HRH1, ERCC1, TUBG1, ENSG00000218173, SLC41A3, VPS13A-AS1, GLT8D1, SLC66A2, ENSG00000258620, CCDC190,
ENSG00000262681, AC090617.2, RN7SL672P, APTR, MAP4K3-DT, UCK1, TRIM15, TUBGCP6, ARMCX5-GPRASP2, ASB6, LIF, RNU6-323P, CCDC186, SNHG8, ZNF566-AS1, DNAJA2, SAMD4A, FAM3B, PHLDB1, XIRP1, TTLL3, AC022509.3, CLASRP, CREB3L2-AS1, NDUFS7,
PDCD1, TATDN2, ENSG00000238139, ENSG00000279340, ZNF605, AL358394.1, ZNF639, LHX2, IGF2, PDHB, NRARP, NUP153, DYRK2, METTL26, MYCL-AS1, MIR9-1HG, ESAM, BSN, KCTD20, E2F3, GGCTP1, ENSG00000279827, ANGPT2, NOL8, ENSG00000253111,
AL136172.1, CTIF, BECN1, BTLA, FGA, ENSG00000235045, CD74, ENSG00000260420, GTF2I, DEDD2, RPS20P28, ACE2-DT, CLUH, TMEM203, TNFRSF21, SLC25A39, COL3A1, AL031663.3, IL10RB, CTU2, SAP30, ENSG00000233766, TIMM17B, ENSG00000205794, CRELD2,
SPTY2D1, YEATS4, ENSG00000283445, NFKBIA, H2AC13, TRIML2, UXT, CDR2-DT, AC245014.1, LOC284788, KRTAP4-9, ENSG00000251802, IL34, SERPING1, TTC12, KCNH6, MTA3, NOA1, TRBJ2-2, VASH1, CIRBP, LINC01703, PRPH, AC019080.5, AC118658.1,
UBE2L3, LRG1, PGAM1, LINC00536, RPL3, PRPF8, ECSIT, FBXO38, SLC43A2, GSR, TMEM25, WDR62, TOE1, LINC02371, GLI3, NPSR1-AS1, LINC01547, POLR2J3-UPK3BL2, SPTBN4, ASAP1, AL031274.1, MGAT1, RALGPS2, ENSG00000279384, F2RL1,
TNFSF13B, AC244453.2, CALHM2, ATP8B2, ADAR, ENSG00000279906, AKIRIN1, ARG2, LINC03046, ENSG00000229357, DOCK8, SLC25A16, SRSF8, TLCD3B, AGO2, ENSG00000279021, BCO2, MZT2A, MYL6, ERCC6L2, ENSG00000224467, ENSG00000267658, TMIGD3, STAP2, RAB11FIP3,
AP003059.2, SGO1, ZSWIM6, ARMS2, ENSG00000223539, PHF20L1, METTL5, ENSG00000218586, PPIL4, ENSG00000259409, UBTF, AQR, KRT10-AS1, ACADM, GDAP1, ENSG00000204860, SCGB1C2, PHEX-AS1, ENSG00000233255, NME5, ENSG00000281501, ENSG00000215905, RBMS3-AS1, ENSG00000116957, RUFY4,
MUC12, SLC35A1, SUN1, TSACC, OVOS2P, PDXP, MEAF6, C10orf71, ZNF791, NDUFB1, DENND1A, WDR59, H2AC10P, POGLUT1, PLSCR3, ENSG00000262302, RASA1, BRPF3, ARGLU1, POFUT4, CYP4F8, FAM193A, MTHFD1L, LOC101928087, LOC124906140,
ENSG00000248278, HSPA2, DUSP1, DARS1-AS1, VKORC1L1, CEBPA-DT, ERG, CSNK1G2, MIR5698, PEX6, MYH9, CCDC150, ENSG00000231931, PALB2, CFAP157, PDCD1LG2, SCG3, CLDN15, XRCC6, LINC02507, LOC100130268, ENSG00000224459, LOC105372990, IRF1, ARHGEF38,
ADAP1, FAM174C, RPL8P4, SLC22A5, ENSG00000230630, AXIN1, CEP83, B3GNT2, VPS18, ESPL1, MRPS10, RGS6, SNORD58A, RPLP0, TMEM45A, ZNF674-AS1, ENSG00000227453, CADM1, SACK1H, PARG, TIFA, CES4A, LOC105375743, MAN1C1, ENSG00000280238,
RAD17, MIR3185, CIC, DPY19L4, TMEM131L, RASGEF1C, ENSG00000268750, ZBTB12, ENSG00000255921, PPOX, HS6ST2, DDX60L, ARLN, SLC13A5, NPPA-AS1, OXSM, GPI, PDE4A, HOOK2, TMEM11, TNFRSF10C, SNORA26, KEAP1, ENSG00000254131, MMP19,
FKBP15, EXOC3L4, PSMC1P6, FERMT2, SCYL2, HPN-AS1, PRKCQ, RHPN1-AS1, ENSG00000283590, RBM7, RRAS, LOC101927702, MFGE8, ENSG00000260018, DNAJB5, RIPOR3-AS1, AL450322.1, GEMIN2, MRPL44, NEK2, MIR942, HACD2, FAM217B, ABHD11, RBPJ,
ZNF367, RUNX2, TTC27, ERN2, AC011933.4, ACTA1, AC023632.5, TBC1D24, CDK13, ENSG00000247735, MIR490, ETFB, NTRK2, PRDX5, GMFB, GNG12, A4GALT, ADD3, RPAP3, DDX5P1, ZNF296, ARHGAP28, TRIQK, UNC80, ENSG00000279450,
NUBPL, UTP6, HILPDA, SNX21, CERK, FOCAD, GORASP2, LOC124902826, ADAMTS6, PHLDA3, SLC35B1, THUMPD3-AS1, HR, RNF2, NENF, AMN1-AS1, MIEF2, RNU6-1065P, ENSG00000222895, AC105219.2, ARHGAP18, POLR2E, DDX52, AC004828.1, MCMBP,
ENSG00000250762, EDAR, SNRPF-DT, VILL, SOX18, RAB5B, AL645939.4, MTMR12, TTC7A, AC106037.3, ENSG00000270876, ENSG00000267764, AC087623.3, ENSG00000233491, DOHH, PTPN21, MARS1, RIMOC1, PGLS-DT, LINC03126, AC103952.1, FXYD5, SLC5A4-AS1, ENSG00000156273, CNPY2,
METTL21A, SLC33A1, LINC02863, CSDC2, ENSG00000267737, FTLP10, FASTKD2, VCPKMT, ENSG00000255292, STAU1, NIPBL, MIR4676, RARS2, IL13RA1, NEK3, LHX1, HTR7P1, POU2AF1, LINC02722, ENSG00000225981, HNRNPC, CCZ1B, TRAK2, AP001160.2, TET1,
RNA5SP18, ENSG00000231648, LOC101928893, ENSG00000235084, BTBD6, PALM, ENSG00000252211, E2F8, TGFB1, TLCD4-RWDD3, FAM120A, SRP68, PHYHIP, ANKMY1, FKBP3, COX10-DT, AL121790.2, NPIPB8, AC245041.2, ANKRD34C-AS1, POLG, AL135905.1, AL136376.1, MARCHF7, BIRC5,
ENSG00000251535, ENSG00000248909, TIMP1, CEP104, PLCD3, ATE1, AC108449.3, CPSF1, CFL2, DCPH1, PLCL2, ZNF202, DENND2D, AL034376.2, ENSG00000248128, SH3RF1, NME6, GGT1, AC002310.4, LINC01303, PEX14, ENSG00000227203, PACSIN2, ZBTB11, CLPTM1,
JPX, LINC00922, LINC00160, TAPBP, DNAAF5, LOC124900322, PDK2, ANKFY1, SPATA24, LINC02643, ROCK2, GFAP, UCKL1-AS1, LURAP1L-AS1, NFATC4, ZNF474, AC011891.2, CFAP276, DHX36, GRAMD1A, LINC00254, ZFP57, ABCC6P1, SMAP2, AP000350.5,
AC068831.6, ITSN1, AC007780.1, TDRD3, KLK1, ENSG00000233825, IFT38, MIR6779, SNHG31, TTC39C-AS1, ENSG00000261886, GTF2H5, ENSG00000273047, LINC03033, OXSR1, RN7SL198P, DUSP13B, ERLEC1, HDHD5, RNU6-592P, DUSP21, CETN3, ZNF628, ENSG00000229112, PIGV,
MIR4669, MIR7-3HG, CCDC137, TEX26-AS2, AP001341.1, LBX1, ENSG00000228293, SDHAF3, INSIG2, KRT17, ENSG00000268205, ARL1, TNFRSF10A, PAF1, MARCHF10-AS1, MPHOSPH9, NRBP1, MCM4, RNU6-378P, NCSTNP1, POMT1, TMCO1, ENSG00000271495, MYCNUT, ENSG00000214465,
CSK, CAVIN3, SHF, RPS6KA1, CDC20, AC067750.1, ENSG00000180071, RNU6-509P, RAD51AP1, FARS2, RTEL1-TNFRSF6B, RPS2P37, ZDHHC6, ENSG00000264589, ZNF234, PLSCR2, ENSG00000233038, TSPAN18, UGT2B10, PPIB, AMMECR1, NT5C, FOSB, DDIT3, TTC12-DT,
PLPP3, DUSP4, HSCB, PRAME-AS, ENSG00000232334, ARSK, ODF2L, RRBP1, TM6SF1, SPNS1, C1QTNF9, GK5, RIPK1, SLC2A8, MADD, PACRG-AS1, ZEB2, LEF1, SNORD104, ARAP2, CAMK2B, ATF6-DT, ENSG00000280265, ITGB1BP1, RNU6-188P,
ENSG00000224490, ALG9, TGFBRAP1, ENSG00000234689, KATNBL1P5, CDH10, ENSG00000275559, CALML4, AL512625.2, TMEM220, MAP1LC3A, SEMA5B, ENSG00000197582, COQ10B, FBXO10, RAB26, CELSR3, SASH1, TTBK1, SLC22A9, CDKAL1, ENSG00000237601, ENSG00000226819, AC091096.1, KLHL42,
LZIC, NCOA4, DNAJC12, NUP210, AL499627.1, LINC02800, PUS10, PRUNE1, AC005785.1, AL158847.1, ENSG00000258777, RNU6-789P, MANSC1, PSENEN, CEACAMP10, LIMD1, PRCC, MCM10, ENSG00000254791, PPCDC, PPAT, ENSG00000256500, CYYR1-AS1, AC109479.3, SNORD114-2,
MIR4715, PTAR1, MISP3, TTC31, PHF24, GABBR2, ERVV-2, NEU2, IER3IP1, BMS1P1, GMPR, CCT6P3, FSTL3, SMU1, WDFY1, HIKESHIP2, GABRB1, PRO1804, ERG28, VRK1, NGDN, TENM2, PIGM, XBP1, SLK,
TAF4, AL158151.3, TMEM259, KRT16P6, SPATA6L, TNFSF14, ENSG00000273784, LRRC2, LOC124900372, SLC38A4, ENSG00000270492, RHOU, HESX1, RBM33-DT, PECAM1, ENSG00000271099, AC026202.2, AL359878.1, PKP3, VEPH1, TMSB10, ENSG00000262097, CDH2, UBXN6, ENSG00000278215,
WNT1, OLA1, FBXO24, LHX3, TRAPPC2L, THAP6, PGM3, IBA57-DT, BTBD16, NRAD1, TRAV10, ENSG00000230992, SLC25A36, ENSG00000279198, ARTN, NOXO1, MTX1, SPINT1, MIR4522, CDC45, ENSG00000237555, SPTBN2, ENSG00000245750, ENSG00000230570, SOCS7,
CFAP44, SLC25A19, UBE2Q2, SLC12A2-DT, ADGRG6, DYRK3-AS1, IRF2BP2, RPL18, NF1, ENSG00000279472, CENPQ, ASCL2, RPL23AP55, RNA5SP283, GDE1, FAM110C, ZSCAN22, MYBBP1A, CCNO-DT, FJX1, ZFYVE27, ENSG00000248121, AL139807.1, TP53INP1, ENSG00000258999,
OOSP1P1, BAIAP2, ENSG00000233387, ENSG00000228322, ASB16-AS1, DNAJC3-DT, ALKBH1, STK16, PHF5A, NPAS1, SNORA70G, WDR11, AL133481.1, ALDH9A1, CEP295, NECTIN3, ENSG00000225760, GLYCTK, AC078846.1, VKORC1, AC012150.2, PRXL2B, ENSG00000223704, SSH1, PLEKHA5,
AC009097.2, ZNF641, F5, MGRN1, ATPSCKMT, TKT, CCDC117, ENSG00000247570, ZNF460, ENSG00000205625, LYSET, LMBRD2, LINC02742, WASHC2FP, MVB12B, AC016405.2, GAL3ST1, RBM47, LINC02525, CA2, ENSG00000225513, CBLB, ENSG00000151327, ANXA2R-AS1, CDC26,
AL355075.3, SNORD12B, CACTIN, CFAP54, AL592431.2, ENSG00000251079, ENSG00000278039, ENSG00000249661, LINC02733, ENSG00000256159, TRAF7, AC061961.1, LINC00705, KLHL31, ZNF487, LAMC1, AMDHD1, AL138762.1, PLS3-AS1, VN1R13P, AC137936.1, UBA6, CASC3, LOC100420647, SLC36A3,
DNAAF4, RASAL2, AC095057.2, RMI2, ENSG00000250910, GATAD1, ENSG00000228265, NBR1, DACH1, ENSG00000227160, L3MBTL4, TNFAIP2, TEDC1, ADH5, QSER1, CYP19A1, UGT2B11, ENSG00000276116, VPS37D, LINC01134, CDC42EP2, LINC00574, ENSG00000261349, UGT2B15, MTND2P41,
ENSG00000259288, EEF1AKMT3, MOSMO, AHI1, FAM89A, CEP162, POT1, AL137060.3, NDUFA13, TTC32, TMEM208, NFU1, SOX30, SLC33A2, NRXN3, SS18L1, CPA4, CALY, YARS1, CLUL1, PSMA3-AS1, GMPPB, CDK5, RAD23B, RIOK1,
MANBAL, CREB3, ENSG00000237978, RNU2-17P, LRIG3, ARL6IP6, FRY, ZNG1B, DNM2, ZFHX2, BLOC1S5, SSPN-AS1, SECISBP2L, CTNNA1-AS1, GLMN, PPM1L, CDON, AL731684.1, SHROOM1, NUCB1, GATA3, DHX9, ENSG00000232663, MED13L, NUP50-DT,
OGFR, LOC100287498, PARP6, CASP4, SRRM2, RPS4Y1, AC012358.3, ENSG00000170647, CYRIB, ENSG00000266397, ENSG00000279315, SOWAHB, MRPS7, TSTD2, RSPH14, FANCG, AC125494.2, ENSG00000250658, RPUSD4, SLF2, CNNM3, ADAMTS12, FRMD4A, TAS2R18P, TRAF3IP2-AS1,
AGPAT1, ELOVL2-AS1, PKIA, RABEP1, ZBED5-AS1, NEK11, FERMT1, LZTS3, LINC02482, PCDHA12, MIR4435-2HG, IMPACT, ENSG00000259685, LINC00863, CD276, AL021878.2, NELFA, MAD2L1BP, FCHSD1, ENSG00000279527, LCN12, COMMD3-BMI1, ATP8B1-AS1, MAP7D3, MSX2,
RAB3IL1, ENSG00000280357, HERPUD2-AS1, NOP16, CAMKK2, ZNF436, CPT1C, CELF5, ME3, AL928654.2, CEBPG, EPB41L3, PTGR3, ENSG00000250256, INO80E, C9orf152, SULF1, DNAAF4-CCPG1, NIBAN3, ENSG00000186854, ENSG00000271741, RHOBTB2, AL357052.1, MAML3, GULP1,
TSPOAP1, ENSG00000202360, DEPDC4, FGFR1, DNAJC9-AS1, CDR2, PACRG, PLEKHH3, C7orf57, SNORA3A, FGFR3, AP001372.1, CMTM3, ZSCAN12, PCDH10-DT, SUN3, ENSG00000257921, BST2, FMNL2, LINC01363, COPG2, TMEM17, STON1-GTF2A1L, ENSG00000254456, SLC45A4-AS1,
AC005537.1, AC242426.3, MACF1, CP, MIR4322, RPL17P1, LINC01485, NPRL3, TP53BP2, SGSH, ENSG00000261242, C12orf75-AS1, DRC11, ZDHHC1, ENSG00000238045, DSCR4, ENSG00000196301, CDK16, MBLAC2, GRID1-AS2, CHP1, TCP11L1, AIRIM, SUMO1, TEX261,
ENSG00000262633, LINC02192, PRKCZ, APC2, HROB, ZFAND1, ENSG00000253415, ATPAF2, GEMIN5, ENSG00000277922, ENSG00000243538, AC104777.1, CDK11A, WDR90, SND1-IT1, RALGAPB, MARCHF3, SOWAHA, HEXIM2, TGFBI, DMPK, DCXR, AC011676.1, SLC9C2, UQCR10,
ENSG00000229207, SEPTIN7-DT, CCDC169, ENSG00000236255, SOWAHD, AC007638.1, ARMC7, ZNF107, SCARF1, CLCNKB, ENSG00000230866, ENSG00000266304, AF121898.1, ZNF462, PCGF2, ELOA-AS1, ENSG00000229582, TMEM68, SPP1, ENSG00000227438, TBC1D9, VAMP2, KRTAP4-6, AC087620.1, ARID5A,
KHDC1, AC016700.3, ENAH, RBCK1, ADGRE3, TMEM238, VPS37B, PAXBP1-AS1, LCN9, PAK1IP1, MDM2, CASC2, SYT17, ENSG00000271040, NANOGP8, LRCH1, FBXO47, ENSG00000235944, TSPAN3, COX6C, MAP3K9-DT, PPP2CA, ZNF862, SNORD48, SYCE1,
MIR6821, KCTD21-AS1, RPL32, RNU6-433P, TGIF1, CT70, PPP2R1A, CHIT1, ANP32A, HMGN3, ENSG00000228835, HOXA13, IRF4, COX5B, RAB43, STK32C, LRRC70, UBE3B, UGGT1, FGF5, LOC101928401, PCMTD1, KIF23, EHD1, ZDHHC20P2,
TMEM41A, ATP6V1D, ILK, CDC42BPA, ENSG00000229647, AC090607.4, FEM1A, EVPL, AP000997.2, CD3D, KRTCAP3, AL121829.2, NAA40, PATL1-DT, EHBP1L1, KREMEN2, RAPGEF2, FOSL2-AS1, MAP3K20, ITPR1-DT, LINC02454, SMC4, ENSG00000269014, MIR3661, AC073842.2,
MYOC, KIAA1191, LOC124903852, BDNF-AS, AP000781.1, CFAP20DC-AS1, DNASE1, CARHSP1, ENSG00000141858, ESRP1, ENSG00000257355, CHAMP1, ENSG00000224418, ZNF611, SUMO3, ZDHHC17, STRN4, RARRES1, ZFAND3-DT, LHFPL4, ALDH2, AC022613.2, LINC02522, LOC107985532, ZNF500,
ACBD3, CHKB-DT, NCAPG2, SNORA24, BRMS1L, KBTBD11-OT1, IL1R1, LINC01503, Z82244.2, AGL, RNU7-6P, EPHB4, KLHL7, ZNF524, SHTN1, PIM1, EWSAT1, TXLNA, AC027335.1, AC109492.1, DHX16, AACS, EOLA2-DT, NAPB, GABPB1,
TRMT1L, GADD45G, VEZT, RAB2B, AHRR, MSANTD4, PRRC1, SGO2, TTC4, MIR548H2, TOPBP1, FBXO44, FRMD4B, NUP93-DT, TOMM5, BTNL12P, AC034223.1, ENSG00000213228, AC127522.1, KIAA2012, AC100835.1, Z93241.1, CCDC144CP, ENSG00000281039, RAI1,
TCAP, RNU6-1300P, SACK1C, FSBP, PURB, ENSG00000231160, TM7SF3, IGLV1-41, CNST, RPS27L, CEP83-DT, HYI, ENSG00000283586, LNCATV, LINC00880, MIPEP, ARSI, LINC01011, RUSF1-DT, MIDEAS-AS1, ZNF233, KANK3, TEFM, MICB, FBL,
VPS11, DENND2B, LINC01206, KCNMA1, ENSG00000236021, ENSG00000233511, ASTN2, LOC101928093, UPP2, ENSG00000228918, LOC100652758, KIFC3, ESR2, HDGF, FRMD1, PCCB, PCDHB13, ACY3, IL6, ENSG00000237620, ATP6V1B2, ENSG00000233021, CTHRC1, SDC4, AC008555.3,
ENSG00000270255, CDK1, LOC124901990, LINC00867, TNFSF18, LDC1P, LOC105372295, TAT-AS1, PLAA, IL22RA1, TGFBR3, SLC39A9, PARK7, KPNB1, AC243585.2, SH3BGRL, FAM89B, EGR2, C6orf89, SOBP, ENSG00000253186, S1PR5, MYEOV, DNAI4, RPS23,
ACTL6A, LOC100133252, ENSG00000279608, ELF5, TMEM126A, TPPP, AL008726.1, SOCS6, ADNP2, ENSG00000260352, TTLL11, KMT5B, CHST15, WDR83OS, ENSG00000273674, ACOT13, POLR2B, SURF2, HOGA1, ENSG00000272933, MTHFD1, EVA1A-AS, PPM1D, DLGAP1, LINC02831,
BIRC7, COL2A1, PRODH2, AC009292.2, ENOX2, TMEM14B-DT, LINC02554, EXOC3, HECTD1, LOC100131080, ELFN1, PRPS1, TMPRSS3, AC009570.1, TENT2, DBX2, ARHGAP45, AC008080.3, CLDN24, AC022150.2, VPS25, AC069148.1, EMC1, SULT1A2, CHST4,
GAB1, AC135507.1, KIZ, AC006974.1, ENSG00000261485, KLRK1, ENSG00000224505, NEK8, IFI27L1, ENSG00000280155, WAS, CELA2A, Z99572.1, TRGV9, RNU6-832P, UTP23, ZNF627, DENND5B-AS1, TRPC4, TMED4, ENSG00000228903, LOC101927495, ENSG00000273171, HSD11B1L, LDHD,
ENSG00000254722, STOML2, TLL2, ENSG00000263884, ENSG00000232117, HECTD2, FAM220A, TMEM120A, RNU6-681P, RPS28, ASH1L-AS1, PRKCH, SIRPG, LOC101926948, MTLN, RNF213, ALKBH2, SLC7A8, CLDN12, SEMA3F, TTLL4, TSC2, OIP5-AS1, DTD2, FERRY3,
ENSG00000283245, TMPRSS11F, RPS5, CEP112, OMD, B3GALNT2, ADAM9, HM13-AS1, AC084864.1, EPHA6, HOXC8, ZNF878, AMN1, GASK1B, ENSG00000229599, AL591167.1, AC087276.2, SUGCT, ESRRG, TNRC6C-AS1, LINC01018, GLG1, ENSG00000280003, ADGRG2, SNRPA,
ZMPSTE24, ASS1P10, USP19, SNORD105, LOC105378482, USP35, KIF13B, MRPS35, GLDN, TSPAN13, MEAK7, ENSG00000257146, RN7SL323P, CHEK1, PDGFA, MREG, DNAJB14, LINC00886, ENSG00000270775, CACNA1G-AS1, CENPF, EFEMP2, AL032821.1, HYCC2, DCAF1,
RNU6-596P, ENSG00000278943, AC099314.1, IPO5, IFITM3, PRR11, ENSG00000280153, DIP2C-AS2, PPP3CA, RAB40B, LDAH, NFIA, WDR7, LEMD1-DT, UNC93B8, C16orf86, CIAO3, ACSS1, THOC7-AS1, ENSG00000245768, ENPP7, SCGB2A2, NDUFS6, FDPS, MPDZ,
ALG1L9P, SPRED2, KCNS3, JTB, OSR2, ACOX1, H2AC21, AL662844.4, AMZ1, ZNF26, BLTP1, FAM234A, LIN37, BASP1, DCTN5, ZNF225-AS1, ENSG00000252787, MIR425, CCDC97, N4BP2, DUSP8, SMG1P1, ENSG00000272146, AL360270.3, IGHD2-15,
SNX8, ENSG00000223813, OSBP, LINC01990, MIA2, GPC6, SHROOM2, SLC5A9, ENSG00000254502, LOC124900562, CDCP1, CBR3, TMEM117, LINC00237, CBFB, MRPL13, EIF2S2, CWF19L2, RALA, TMEM106B, ENSG00000213786, YEATS2, PARP15, SYT7, XPO6,
RNF214, PABIR1, ZNF501, GMPS, LAMB1, DNAJC7, RN7SL802P, GRIP1, MFAP5, ASF1B, RSBN1, LOC101927344, NUB1, AC008429.3, PSEN2, MYL6B-AS1, ERCC3, AF111167.1, CD99L2, OVOL1-AS1, ENSG00000258590, SNCAIP-AS3, Metazoa_SRP, SQOR, ENSG00000272523,
SGK3, ENSG00000260281, RARB, FKBP2, RBM18, CPNE2, AC005229.4, CDCA8, ATP1B3, TMEM33, ANTXR2, CEP85, ACAP3, C22orf39, NUP42, TIGD7, PTPRE, ZFAND2A-DT, ENSG00000244668, ACADS, ENSG00000278041, SVIL, ATR, GTSF1L, CDNF,
GLIS2-AS1, SDF2, NFX1, DNAJB6, GRPEL1, BAP1, PIGH, WHAMM, CFAP74, AC002456.1, RPL29P34, LINC02236, DPH6-DT, STARD13-AS, BCO1, COL6A4P1, CATSPER2P1, ENSG00000249898, ANKUB1, AL162258.2, AL109976.1, RPL34P10, LINC02613, ENSG00000272081, ABHD18,
UTS2B, SPCS2, SCARNA13, UBR7, LOC158434, SREBF2, PRAG1, ENSG00000279243, ERLIN1, ENSG00000213297, FDFT1, GATA6-AS1, EXOSC9, ENSG00000269590, ENSG00000227028, RNU4-39P, HSP90AA1, EMID1, MYH10, FEN1, MIR4645, ENSG00000282988, LOC105379350, AC117394.2, ENSG00000264630,
ENSG00000227118, PCF11, PRDM15, OXTR, QNG1, AMFR, CDA, ZNF691-DT, SLC6A13, MARCHF10, OGFOD3, UBE2Z, LMX1B-DT, ZSWIM7, ENSG00000225640, CHID1, HOXC4, AGRN, STIM1, PCDH17, KDM4A, MRPL15, AK1, LRMDA, SYS1-DBNDD2,
TENT4B, HMGXB3, XNDC1N, LRWD1, ARHGAP21, LOC100507562, RBP2, CYP4F3, SLC26A2, U2AF1L4, ACTG1P25, RGMA, H1-9P, ABLIM3, B4GALT4, UROS, MMP10, ENSG00000250853, ZBTB10, MYO1D, UBR4, RIN3, CNPPD1, GPR143, ENSG00000225302,
EDRF1-DT, SPTSSB, LSP1P4, AL445190.1, TCEA2, SUGT1P4-STRA6LP-CCDC180, LOC124902769, OSER1-DT, MTHFR, ZNF580, LOC124900476, RBPMS-AS1, AL137009.1, ZNF195, RUFY3, LOC124904242, ENSG00000269303, XPR1, ACSL6, SSH2, CYP1A1, PDPR2P, NPC1, OTOA, EZR-AS1,
NSMCE3, NDUFA12, NRSN2, ODAM, ZNF182, UBE4A, FBXO21, TSPAN6, LINC02815, YWHAG, RNU6-599P, PARPBP, DIAPH1, PRR14, TM4SF5, LINC01465, GOLGA5, HERC2, AP000892.1, PPM1N, AC005736.2, CLDN2, TSR1, ENSG00000257379, NR2F1-AS1,
TMEM109, IFT70A, OBSL1, NPR3, PI4KAP1, ENSG00000243802, ENSG00000232238, RPUSD1, CDKN2D, ZNF165, AC027277.2, SARDH, PHACTR2, CD46, LOC124903074, MLC1, LIPA, EPHX2, ZNF302, MRGPRX4, UGDH, BTC, TRPS1, CPPED1, ENSG00000272894,
PPP1R3C, RHNO1, AP001189.5, SLC6A12, LOC100506235, ENSG00000230952, SPART, PCSK4, RNU4-73P, JOSD2, AC018607.1, NR2C1, PFKM, GNB1, IQGAP1, AL359764.1, PODXL2, AC079949.2, ABCC5-AS1, LINC02175, TMEM91, PMS2P3, AC105460.1, MIMS1, KATNB1,
TRAPPC6B, KIF13A, AL365184.1, ECT2, MDH1, AC083843.2, ENSG00000166104, PRDM11, RUNDC3B, DIS3L2, SFTA2, KDM3A, CTNNBL1, NUP210L, ENSG00000280104, PGRMC2, ZNF606-AS1, FAM47E, H2AL3, TMEM63C, AL118558.3, COMMD7, EEPD1, WASF2, CYP2B7P,
LRRC46, DGLUCY, FEZ2, AC073263.1, LOC124901582, MIR126, OSER1, SNRPC, DROSHA, LIPE, ZC3H3, KCNK12, TRBV29OR9-2, MAN1A1, RDM1, NAMPT-AS1, LOC100288637, ENSG00000258159, ENSG00000255790, ELL, ENSG00000273084, LOC124900409, NPW, AMACR, RPS12P5,
ENSG00000255583, ENSG00000228839, ZCCHC17, NUDT16-DT, SFT2D3, SNORD49A, SPMIP8, GLT8D2, ZNF576, ENSG00000257878, PCMTD2, NUTM2B-AS1, SCAF4, DLD, DBI, ENSG00000267375, FLT3LG, TGOLN2, OCIAD1, ENSG00000243766, ATAT1, MVP, FP325332.1, GTSF1, CCL26,
ABCA13, SEC11A, MIR4259, SCARNA16, TRERF1, IFT88, TRIP12, KLHL36, UBTD2, H2AZ2-DT, SHB, ZNF503, BAD, CNPY4, SLC37A4, ELMOD1, MIR549A, ENSG00000260608, MYO1G, CTRL, SLC34A1, ESPNL, SNORD114-15, ARHGAP8, GPHA2,
AC008667.3, TPRG1, KCNH1, RPL29, ZNF460-AS1, ETFRF1, LMOD1, RPPH1, UNC5B, ENSG00000105793, KRT19, TNS2-AS1, HGSNAT, FGD5-AS1, H4C5, AGK-DT, ARHGAP19, IL6-AS1, PXMP2, DBNL, RPL17-C18orf32, IGF1R, BCKDHA, ZNF670, MIR4458HG,
NSG2, TCERG1, ENSG00000253543, AC007686.3, KHDRBS3, LCEP1, CAMLG, FCRL3-AS1, ZNF394, MRPL53, TEN1, ALKBH8, EPS15, AL135786.2, VIM, PSPH, NEMF, ENSG00000273796, AL359232.1, ENSG00000280057, GGACT, LINC00885, SNORD56B, ENSG00000224032, RESF1,
MT-TQ, JMJD4, RPL13, SNAI1, ID2-AS1, BRK1, LCT-AS1, RPL36A-HNRNPH2, ALDH1L1-AS2, PACSIN3, ZBTB9, C11orf24, GVQW3, ENSG00000261002, LINC01775, PRELID3A, CYP2F1, ASTILCS, CSTPP1, ERI2, LSM8, UBA3, PTCH1, NCAPG, COL25A1,
PDPR, CTH, CAV2-DT, KRTAP5-7, CSF2RB, ENSG00000226756, LINC03223, OTULINL, EEF1G, FMO9P, ARL8A, MTTP, AL139230.1, ZFP62, CARD19, CDC20-DT, GIPC2, CRACD, WDR35-DT, EEF1GP3, FRK, ENSG00000224616, PCGF5, CCT7, FGF14-IT1,
CLSTN1, LINC03016, KNL1, PPP4R3B-DT, ENSG00000261423, NADK, LNCMB2, RPL7, TUBGCP4, MPHOSPH10, DPP7, SRGAP2C, PPM1G, NMT1, TIGIT, ATAD2, CPEB3, NAE1, ENSG00000261054, ENSG00000243193, SLC1A3, ARMH1, LINC02458, IGHE, NINL,
PLEKHA8, PSMD7, ERCC8, ATXN7L1, WDR11-DT, SFI1, ENSG00000248275, MIR6811, ERBIN, ERP44, GFOD2, BPI, ENSG00000251675, KRT42P, ZMIZ1-AS1, ENSG00000270694, ZNF875, UROD, NCAPD2P1, KRTAP10-4, AMPD3, ENSG00000251967, FZD9, ZNF724, ENSG00000281855,
TDRD7, FAAH, SUN2, ENSG00000278997, TARBP2, VMAC, GTF2A1-AS1, HINFP, PSMB4, VMA22, OAT, TRIOBP, LINC02057, LOC100289230, CASP5, TNIP2, ATXN7L3, AL160290.1, TADA2A, LPAR2, IER5L, LNP1, TMEM147, ZNF32, ZNF786,
ATP6V0CP3, MRPS25, GUF1, ENSG00000276089, ENSG00000278234, RNF213-AS1, VWA3B, DBNDD1, PPM1M, CLSTN3, AC098850.2, NKAIN2, USP49, SESTD1, TM4SF19-AS1, B3GALT6, PLAC9P1, ENSG00000250678, AC109460.4, PSMB6, KLHL35, DARS2, PRKACA, AC097461.1, EIF2AK1,
ZFP1, ZNF587B, AL807752.3, AC078880.4, TCF4, IL6R, ENSG00000158169, ADHFE1, RPL35A, SIGLEC6, CRKL, NANS, SLC29A1, PLEKHN1, MFHAS1, RNPS1, ENSG00000272967, LOC105372430, PGAM1P5, AP2M1, ENSG00000226664, ATP1B1, POP7, CHTF8, LINC01399,
CDCA4, NEDD8, USE1, LAMTOR5-AS1, IGF2BP2, CEP128, RBM4, MILIP, AGA, ENSG00000267269, MICALL2, ENSG00000215158, NUP85, FHAD1, RNU6-9, ENSG00000283619, BMP7, ASNS, FBXO25, RELCH, CCDC170, PRSS3P1, ENSG00000231095, HAX1, SPCS1,
IL4R, ADGRL3, AC105094.2, TBC1D22A, MEGF6, ENSG00000226193, RPL10A, SAPCD2, LINC01426, AC015936.2, PCOLCE, GPAA1, PXYLP1, ATP5MF, RPL21P67, GPR137B, NME1, SULT2B1, SKP1P5, ENSG00000227036, RRP1, TIMM23B, ENSG00000257512, PTPN23-DT, RNA5SP282,
PRSS51, TNFRSF10B-AS1, LOC124903398, COL19A1, BTG2, RAB11B-AS1, TRGJP, AFG3L1P, ENSG00000214111, MRPL54, SCP2, MAP4K3, ENSG00000215734, DNMT3L, NAT14, FRG1, SOCS4, ENSG00000259500, LOC124903372, PARP14, BZW1-AS1, FRAS1, SLC45A3, KATNAL2, ZBTB22,
COQ7-DT, KCNJ10, PDK3, PML, ENSG00000266373, CASP6, TSPO, USP28, OR5M7P, BMS1P4-AGAP5, NUDT6, ALOX12P2, STXBP3, ENSG00000244300, PINX1, LINC01504, LYSMD2, ACADVL, HERC3, ENY2, PYROXD2, CDH3-AS1, MAPK8IP3, CCNA2, PSMD7-DT,
PARD3, RNU6-616P, AC093627.7, GRM1, ENSG00000279491, HSPA12A, AK6P1, ZFX-AS1, LRRC27, MAP2K1, KIF3A, TIFAB, ABCB10, FGF14-AS2, DTL, ENSG00000237137, CPNE1, EXOC3L1, ENSG00000267689, POP5, NELFB, GTF3C5, MYZAP, INTS9, GRAP2,
TMEM87B, KCNK2, ENSG00000231920, SCARNA2, KXD1, MRPS5, KLHL25, AC015819.2, ACLY, AOX1, WWP2, LINC00445, VGLL2, ENSG00000279703, LOC124905716, MAB21L3, ZNF692-DT, SENP5, PSMD3, CPZ, TRIM40, IL15, MPI, ZBED3, SOD3,
MILR1, CCNYL7, KCNN1, NUBP2, TTLL7, ZNF721, EMC7, CTTNBP2NL, YAP1-DT, GTF2B, HSF2BP, CYP39A1, C10orf90, MTND3P13, OSTC, ZNF300, ANKRD62, MRPS2, LOC124904072, JARID2-AS1, LINC00662, LINC01968, MPND, TRPM4, AC067930.1,
SNORD58B, G2E3, COPS9, VMA12, SLC13A3, MAP2K5-DT, TCTA, PTBP3, CCDC126, RAD23A, NEK7, CCDC68, AC020978.4, MIS18A-AS1, ANKS3, BTBD1, SNHG17, ENSG00000145391, AC008659.1, GLIS1, ARPIN, COMMD4, ENSG00000267611, LOC124902629, HSPA2-AS1,
CDK5RAP2, FAM47E-STBD1, MPZL1, PIGG, PIK3CD-AS2, LMAN1L, KDR, VPS33B-DT, SMARCAL1, ENSG00000271119, BRD3, ENSG00000274293, ENSG00000260101, CAMSAP1, CAV1, KPNA3, RASSF1-AS1, RERG, ENSG00000253755, RNF222, TRAPPC5, COQ4, ZNF213-AS1, RPL17, AL355607.1,
PAQR8, ASPM, ENSG00000255517, SEMA3B, RIN2, DNAJC6, AL354861.3, NKD2, ZBBX, POU2F2, AP005432.2, PELI2, CDIN1, POLR2D, HELQ, URGCP, DCAF11, ENSG00000226604, BCL2, ZNF284, ATP11C, LOC105370489, SLC5A2, ZMAT5, CHRNE,
TRPM1, QRICH1, ZNF561, ENSG00000224570, CEP70, SERPINA1, SLC35H1, STX1A, ZNF491, ZHX3, CIBAR1, ENSG00000237494, LDLRAD4, PIPOX, PIN1-DT, VTRNA1-3, THRA, FBLL1, LOC101926907, TMEM52B, KRT18P65, TFPI, ENSG00000251015, ENSG00000274322, ENSG00000215447,
SSUH2, TXNRD2, RNA5SP477, LDHB, ZNF484, ABLIM1, IGF2R, MADCAM1, PXDN, SNORD42A, LOC101928994, SMIM5, ZSCAN5A-AS1, CRYBG3, RASSF1, NFATC2IP, CRISP3, FAM171A2, ACP7, ZNF365, TBC1D10B, CERS4, COPZ2, RNU4-1, ENSG00000279498,
MIR584, ENSG00000266997, SMIM7, AGAP1, ELFN2, TTTY12, AC015712.7, LYRM4, MMEL1-AS1, SNORA84, STAG3L4, ENSG00000253455, RNF38, ZNF653, MRPS23, DNAH2, KRT7-AS, PHAX, HMGN5, ZNF358, ENSG00000259347, CCNQ, ENSG00000251689, AC135178.6, ENSG00000258941,
EXTL3, MON2, MCTP1, CDS2, KRTAP20-1, RPL6
